Transcription factor: FOXP4 (forkhead box P4)
Species: Homo sapiens
Database: ChEA3 tissue library, fibroblast
Content: genes co-expressed with the factor in samples of this tissue

Co-expressed genes (300):
ATN1, ATXN2L, NCOR2, ZMIZ2, TGFB1, MGRN1, FBRSL1, POLR2A, SCAF1, PPP6R1, FBRS, PRKACA, PRRC2A, KHSRP, WIZ, GSK3A, PRR12, CIC, SF3A2, SUPT6H, ACTN4, PRKCSH, MARK2, SF1, CLPTM1,
DLGAP4, CLSTN1, DVL3, SYMPK, ERF, MED25, ZNF777, RAVER1, KMT2B, NLGN2, HNRNPUL1, ARHGDIA, CSNK1D, PACS1, ZDHHC8, PTMS, REXO1, ZNF865, MARK4, SF3A1, CEP170B, RAI1, BAG6, INPPL1, SRCAP,
ZFAND3, SLC4A2, CTDNEP1, WDTC1, SRRM2, RIPOR1, SCRIB, PPDPF, SEC16A, SLC9A1, SYVN1, CIZ1, ANKRD52, INTS1, CNOT3, MLLT1, SKI, PCGF2, U2AF2, HNRNPUL2-BSCL2, KLF16, BCL9L, ULK1, UPF1, DNM2,
MICALL1, DGKZ, MINK1, TTYH3, POM121C, MAP7D1, CLUH, BCAR1, FURIN, UBALD1, GANAB, CDC42BPB, CASKIN2, EPN1, PCNX3, GRK2, AP1B1, MYH9, AGRN, CHERP, CDC42EP1, EIF4G1, GNAS, TLN1, RPL28,
SORBS3, CARM1, PIP5K1C, GNB2, TBC1D10B, LMF2, ZDHHC18, MEF2D, TELO2, GNAI2, MAPKAPK2, KDELR1, RPTOR, ANAPC2, MYO9B, TMEM259, PCBP2, LASP1, PTBP1, NACC1, INF2, USF2, SNRNP200, RARA, FZR1,
PTPN23, AP2A1, SPINDOC, CLCN7, ZNF598, KMT2D, RAB11FIP3, CDH24, SRRT, GTF2H4, HIRA, PPP1R12C, ZYX, AP2A2, LRFN3, SLC2A4RG, MLXIP, SRC, KLC2, CDK11B, PLCG1, NELFB, GNB1, WASF2, CPSF7,
CREBBP, NECTIN2, SART1, BRPF3, CPSF1, RAB35, CRTC2, TLE5, CMIP, MTA1, KDM2A, GNA12, UBTF, SETD1A, GDI1, DAPK3, ZFPM1, NDOR1, SLC6A8, PLXNB2, ZC3H18, ZNF653, SELENON, PPARD, AP3D1,
AKT1S1, MED15, TNRC18, POM121, PGAP6, PACSIN2, BCORL1, ARHGAP39, UBA1, FSCN1, MOGS, MDC1, FLNA, EDC4, RERE, MAP2K7, MAST2, SRF, BAHD1, ATG2A, STRN4, ATP13A1, RAB5C, RABL6, MAP4,
PPP1R9B, PSMD3, ARHGEF1, RRBP1, ANKRD11, RAB11B, VAV2, SH3GLB2, SAMD1, VARS1, TSC22D4, HNRNPUL2, CCAR2, GNA11, PRPF8, PPP1R18, SAMD4B, ABCD1, MBOAT7, ATP2A2, SYDE1, NFE2L1, MRTFA, ARHGAP23, GRINA,
FAM219A, PBX2, WNK1, TRRAP, PHRF1, SUPT5H, SNAPC4, CHMP4B, GPR137, PIEZO1, TCF3, MAPK7, HCFC1, ZNF592, BAHCC1, AGPAT1, TNPO2, DAG1, LLGL1, ZNF512B, MYL9, RAPGEF1, LRP5, SLC7A5, MPRIP,
PRPF19, MYPOP, NFKB2, TAF15, ELF4, HCN2, ZBTB12, ATP1A1, DHX37, CAPN15, ADCY6, TAOK2, PLEKHG2, RELA, EHD1, SCYL1, ACIN1, NXPH4, GBF1, TEAD3, ATXN7L3, RP11-2C24.9, CHTF8, GIT1, ABCA2,
ZMIZ1, SNRNP70, SLC38A10, GATAD2A, ACTN1, SUFU, MEN1, GALNT2, MGAT4B, DCAF15, DAB2IP, CCNK, DDX54, TMEM184B, IQSEC1, DGCR2, TMEM94, SAFB, ATAD3A, HNRNPA0, CBARP, OTUD5, PTOV1, RALY, SCAMP4
